Organism: Xenopus tropicalis
Source: Gene Ontology annotations
Aspect: molecular function
Evidence codes: IBA biological aspect of ancestor

Genes annotated directly: enables, IBA (25):
- LOC101731906
- LOC116412269
- LOC100491170
- LOC116407925
- cmklr2
- cmklr1
- LOC116412386
- ltb4r
- LOC100491339
- LOC100490494
- fpr3
- LOC101732960
- LOC116412387
- LOC108648060
- LOC116412271
- LOC116407993 (C3a anaphylatoxin chemotactic receptor-like)
- LOC100491504
- LOC108648117
- LOC100489149
- LOC116412268 (C3a anaphylatoxin chemotactic receptor-like)
- LOC116407926
- LOC101732071
- LOC116408072 (C3a anaphylatoxin chemotactic receptor-like)
- LOC116412382 (C3a anaphylatoxin chemotactic receptor-like)
- LOC116412385

Further genes annotated to more specific terms (2):
- c3ar1
- c5ar1

GO term: complement receptor activity
Combining with any component or product of the complement cascade and transmitting the signal from one side of the membrane to the other to initiate a change in cell activity.
Identifier: GO:0004875
Parent terms: is a transmembrane signaling receptor activity; is a immune receptor activity
Child terms with annotated genes: complement component C5a receptor activity (2)
